MIF4G domain containing proteins
Homo sapiens, HGNC gene groups

References: PMID:10973054, PMID:34923703.

Identifier: HGNC group 2128

Members (11):
- EIF4G2 (eukaryotic translation initiation factor 4 gamma 2)
- CTIF (cap binding complex dependent translation initiation factor)
- EIF4G1 (eukaryotic translation initiation factor 4 gamma 1)
- CNOT1 (CCR4-NOT transcription complex subunit 1)
- NCBP1 (nuclear cap binding protein subunit 1)
- NOM1 (nucleolar protein with MIF4G domain 1)
- PAIP1 (poly(A) binding protein interacting protein 1)
- EIF4G3 (eukaryotic translation initiation factor 4 gamma 3)
- MIF4GD (MIF4G domain containing)
- UPF2 (UPF2 regulator of nonsense mediated mRNA decay)
- CWC22 (CWC22 spliceosome associated protein)
